Organism: Homo sapiens
Source: Enrichr library Jensen DISEASES
Set type: genes associated with a disease
Resource: http://diseases.jensenlab.org/

Genes (33):
SPINK1, ERICD, FAM215A, CD40LG, NEU1, HTR7, RAD51, WDTC1, LTB, SUCLG2, ADPRH, COA7, WARS1, PARP1, NONO, VIP, EMD, XK, BPIFB1, ESCO2, GTPBP4, ARMC1, GNA15, PCYT1A, RBM27,
PRF1, CD79A, GNA11, GNAO1, ADPRS, WASF3, CYP27A1, SUMF2

Gene set: Cholera
